# 15846300-SuppTable2

Organism: Homo sapiens
Source: Harmonizome dataset GeneSigDB Published Gene Signatures
Set type: PubMedID
Association: gene-PubMedID associations by PubMedID of publication reporting gene signature
Measurement: association by data aggregation

Genes (98):
SOCS2 CCL16 WT1 GNRH1 SNRPB ACADVL IL2RB TSC22D1 IGF2R GSTM5 BAK1 LAMA5 CCR1 DSP ACTN3 NFATC1 FXN ATF4 YBX3 UBE2E1 GTF2F1 PNP JUND BDNF MEIS2
GEM PFKM UVRAG CYP2C8 RAB18 ITGAV ANXA11 GSK3B LGALS3BP ENOSF1 SDC4 FCGR2A PLEKHO1 AURKB RB1CC1 CD163 MRPS21 PIM1 FHL1 EPS15 ELK4 GTF2B BCKDHA MAPK4 EIF2S2
PCDH1 RPSA DPYD TIMP3 MYO5B MDH1 HMOX1 CAMP CDC6 HCLS1 SMG1 CD58 TNFRSF11B MAT2A MGST1 MCM3 PPP1R12B NFE2L1 ADA SIAH2 NCOA3 SPOP CXCL9 ATP6V0A2 ACTG2
CEBPD MLF2 TOB1 PDGFRA ZNF593 PPIG ANXA4 GSTT1 ACTL6A CD164 ALAS1 CDH11 TRAF6 LMO2 COL1A2 HLA-C CX3CR1 SYPL1 CCNI INPP5A COL4A5 NID2 MAP1B

Study: PMID:15846300
Link: http://genesigdb.org/genesigdb/signaturedetail.jsp?signatureId=15846300-SuppTable2
